Organism: Homo sapiens
Source: Harmonizome dataset DGIdb Drug Targets 2026
Set type: drug
Association: protein-drug associations by data aggregation and curation
Measurement: association by data aggregation

Genes (16):
RET, FGFR2, FLT4, CYP3A5, ABCG2, KDR, FGFR1, FLT1, NRAS, BRAF, PDGFRA, PDGFRB, KIT, EGFR, YES1, CYP3A4

Gene list: LENVATINIB
Link: https://dgidb.org/results?searchType=drug&searchTerms=LENVATINIB
